Disease: congenital muscular dystrophy due to integrin alpha-7 deficiency
Species: Homo sapiens
Database: GenCC gene-disease validity submissions
Identifier: MONDO:0013177

Genes (1):
- ITGA7 (integrin subunit alpha 7): strong (autosomal recessive, Labcorp Genetics (formerly Invitae)) PMID:9590299 PMID:23800289; supportive (autosomal recessive, Orphanet) PMID:9590299; moderate (autosomal recessive, G2P) PMID:9354797 PMID:9590299; strong (autosomal recessive, PanelApp Australia) PMID:9590299 PMID:34552617
